amino acid transmembrane transporter activity
Dictyostelium discoideum, Gene Ontology annotations

Enables the transfer of amino acids from one side of a membrane to the other. Amino acids are organic molecules that contain an amino group and a carboxyl group.

Identifier: GO:0015171
Synonyms: amino acid permease activity
Parent terms: is a transmembrane transporter activity
Child terms with annotated genes: acidic amino acid transmembrane transporter activity (1); basic amino acid transmembrane transporter activity (3); L-amino acid transmembrane transporter activity (7)
Aspect: molecular function
Evidence codes: IBA biological aspect of ancestor

Genes annotated directly: enables, IBA (9):
DDB_G0287301 ctrB DDB_G0287303 ctrC DDB_G0287425 DDB_G0271894 DDB_G0287423 DDB_G0292884 ctrA

Further genes annotated to more specific terms (10):
ctns DDB_G0275297 DDB_G0276259 DDB_G0291107 DDB_G0293074 mcfD mcfL mcfO mcfS mcfY
